# gamma-Mangostin

Organism: Homo sapiens
Source: Probes & Drugs

Targets (18):
- AKR1B1 (aldo-keto reductase family 1 member B): biochemical pActivity 6.54
- PTGS1 (prostaglandin-endoperoxide synthase 1): biochemical pActivity 6.1
- SIRT1 (sirtuin 1): biochemical pActivity 4.65
- MGAM (maltase-glucoamylase): biochemical pActivity 5.81
- PGAM1 (phosphoglycerate mutase 1): biochemical pActivity 5.72
- FASN (fatty acid synthase): biochemical pActivity 5.91
- GAA (alpha glucosidase): biochemical pActivity 5.81
- PTGS2 (prostaglandin-endoperoxide synthase 2): biochemical pActivity 5.7
- SIRT3 (sirtuin 3): biochemical pActivity 4.57
- SI (sucrase-isomaltase): biochemical pActivity 5.81
- IDH1 (isocitrate dehydrogenase (NADP(+)) 1): biochemical pActivity 5.5
- NUDT1 (nudix hydrolase 1): cellular pActivity 5.7
- SIRT2 (sirtuin 2): biochemical pActivity 5.42
- MGAM2 (maltase-glucoamylase 2 (putative)): biochemical pActivity 5.81
- NEU1 (neuraminidase 1): biochemical pActivity 5.66
- CYP19A1 (cytochrome P450 family 19 subfamily A member 1): biochemical pActivity 5.16; cellular pActivity 5.3
- TTR (transthyretin): biochemical pActivity 5.0
- PTPN1 (protein tyrosine phosphatase non-receptor type 1): biochemical pActivity 5.56
